Gene list: ABC TM transpt
Species: Homo sapiens
Database: Enrichr library Pfam InterPro Domains
Set type: genes whose proteins contain a domain or belong to a family
Resource: ftp://ftp.ebi.ac.uk/pub/databases/interpro/

Genes (19):
ABCB1, ABCB10, ABCB11, ABCB4, ABCB5, ABCB6, ABCB7, ABCB8, ABCB9, ABCC10, ABCC11, ABCC12, ABCC2, ABCC3, ABCC4, ABCC5, ABCC8, CFTR, IPR001140
